# 18931459-Table2

Organism: Homo sapiens
Source: Harmonizome dataset GeneSigDB Published Gene Signatures
Set type: PubMedID
Association: gene-PubMedID associations by PubMedID of publication reporting gene signature
Measurement: association by data aggregation

Genes (53):
- CAPNS1 (calpain small subunit 1)
- CCNB1IP1 (cyclin B1 interacting protein 1)
- CD82 (CD82 molecule)
- CFD (complement factor D)
- CHST12 (carbohydrate sulfotransferase 12)
- COX6B1 (cytochrome c oxidase subunit 6B1)
- COX8A (cytochrome c oxidase subunit 8A)
- COXFA4 (cytochrome c oxidase associated subunit FA4)
- CSTA (cystatin A)
- EEF1G (eukaryotic translation elongation factor 1 gamma)
- EEF2 (eukaryotic translation elongation factor 2)
- EIF3K (eukaryotic translation initiation factor 3 subunit K)
- FTH1 (ferritin heavy chain 1)
- GAPDH (glyceraldehyde-3-phosphate dehydrogenase)
- GPX4 (glutathione peroxidase 4)
- HLA-E (major histocompatibility complex, class I, E)
- HMGN2 (high mobility group nucleosomal binding domain 2)
- MTRNR2L1 (MT-RNR2 like 1 (pseudogene))
- OAZ1 (ornithine decarboxylase antizyme 1)
- PPIA (peptidylprolyl isomerase A)
- PPIB (peptidylprolyl isomerase B)
- RPL10 (ribosomal protein L10)
- RPL10A (ribosomal protein L10a)
- RPL11 (ribosomal protein L11)
- RPL12 (ribosomal protein L12)
- RPL13A (ribosomal protein L13a)
- RPL17 (ribosomal protein L17)
- RPL18A (ribosomal protein L18a)
- RPL21 (ribosomal protein L21)
- RPL23 (ribosomal protein L23)
- RPL24 (ribosomal protein L24)
- RPL27A (ribosomal protein L27a)
- RPL29 (ribosomal protein L29)
- RPL32 (ribosomal protein L32)
- RPL36 (ribosomal protein L36)
- RPL37 (ribosomal protein L37)
- RPL37A (ribosomal protein L37a)
- RPL41 (ribosomal protein L41)
- RPLP2 (ribosomal protein lateral stalk subunit P2)
- RPS15 (ribosomal protein S15)
- RPS15A (ribosomal protein S15a)
- RPS16 (ribosomal protein S16)
- RPS24 (ribosomal protein S24)
- RPS25 (ribosomal protein S25)
- RPS27 (ribosomal protein S27)
- RPS3 (ribosomal protein S3)
- RPS3A (ribosomal protein S3A)
- RPS4X (ribosomal protein S4 X-linked)
- RPS8 (ribosomal protein S8)
- RPSA (ribosomal protein SA)
- TMEM245 (transmembrane protein 245)
- TPT1 (tumor protein, translationally-controlled 1)
- TUBA1B (tubulin alpha 1b)

Study: PMID:18931459
Link: http://genesigdb.org/genesigdb/signaturedetail.jsp?signatureId=18931459-Table2
